Disease: Conductive hearing loss
Species: Homo sapiens
Database: DisGeNET, all sources
UMLS: C0018777
Class: Disease or Syndrome

Score 0.3 or more (1):
EYA1

Score 0.1 to 0.3 (277):
NOG, GJB2, FGFR2, POU3F4, TCOF1, ANKH, FRAS1, ABCA4, ACVR1, AHR, ALX3, ARL3, ARVCF, RERE, BBS2, BMP2, BMP4, CA4, CDH1, CHRNG, CNGB1, CNGA1, COL2A1, COL11A2, COMT,
CRX, CTNND1, DHODH, DLG1, DLST, DLX4, DNAH5, EDNRA, ERF, EXT1, FBN1, FGF9, FGFR3, FH, FLII, FLNA, FLNB, GABRD, DRC4, GATA1, GJA1, GP1BB, GUCA1B, IDH3A, IDH3B,
IMPDH1, IRF6, LRP5, MAK, MAX, MDH2, MEOX1, KMT2A, MSX1, MYH3, NEK1, NEK2, NFIX, NOTCH2, NOTCH3, NRL, PAX1, PDE6A, PDE6D, PDE6G, PDE6B, PGM3, PRRX1, POR, MASP1,
NECTIN1, RAD21, RAP1A, RAP1B, RBP3, PRPH2, RET, RGR, RHO, RLBP1, ROM1, RP9, RP1, RP2, RPGR, RPE65, RPS23, RREB1, SAG, SC5D, SDHA, SDHB, SDHC, SDHD, SIX1,
SKI, SNRPB, SPAG1, MAP3K7, TBX1, TFAP2A, TRPS1, TUB, TULP1, HIRA, TWIST1, UBB, UFD1, USH2A, CLRN1, KDM6A, VHL, BEST1, PCGF2, KMT2D, ALX1, IFT88, GDF5, SMC1A, SLC25A11,
OFD1, KCNAB2, TP63, DCHS1, DNAH11, TNFRSF11A, PROM1, SMC3, PRPF4, PRPF3, LRAT, EFTUD2, LONP1, RECQL4, ARHGAP29, PIGL, ADAMTS3, POLR1C, SEC24C, IFT140, HDAC4, DHX38, KIAA0753, NR2E3, TSHZ1,
TOPORS, SF3B4, APC2, CCNO, MERTK, DEAF1, PRPF8, RAI1, GJB6, TXNL4A, PRDM5, CNOT1, SNRNP200, KIF1B, IQSEC2, ARHGEF18, SPECC1L, CRB1, GRIP1, ARL2BP, DNAAF11, PRPF6, FSCN2, NIPBL, DNAH1,
PRPF31, TCTN3, ZBTB20, IFT172, PTPN22, DNAI1, STK36, OSTM1, SETD2, ANKRD11, SLC25A24, SCAPER, IMPG2, TBX22, SOST, GMNN, POLR1D, TMEM216, NME8, ZMYND10, RAB23, HYDIN, AHI1, DNAAF5, SDHAF2,
PHIP, CCDC40, ODAD2, DNAAF2, SETD5, FANCI, POMGNT1, TMEM127, SPATA7, KIZ, HDAC8, KLHL7, CFAP298, SALL4, KIAA1549, SLC7A14, GRHL3, AGBL5, ELMO2, PRDM16, SEMA4A, NSD1, DNAI2, CPLANE1, FAT4,
ZNF408, DHDDS, ASXL3, ODAD4, DNAL1, RSPH3, CDCA7, ARL6, FAM161A, SLITRK6, ZNF469, CFAP300, DRC2, RSPH1, TSR2, CREB3L1, TMEM67, CDHR1, DRC1, REEP6, ODAD1, LRRC56, ODAD3, TTC8, DNAAF1,
ZNF513, HGSNAT, DNAAF6, AMER1, B3GLCT, RDH12, GSC, CCBE1, CFAP418, DNAAF4, JMJD1C, RSPH9, GAS2L2, STAC3, FAM149B1, CCDC39, FREM2, MCIDAS, RSPH4A, EYS, DNAAF3, DNAJB13, KIF7, CERKL, DNAAF19,
PCARE, PRCD

Score below 0.1, mostly text-mined (13):
- TECTA (tectorin alpha)
- ABR (ABR activator of RhoGEF and GTPase)
- ANK1 (ankyrin 1)
- COL1A1 (collagen type I alpha 1 chain)
- DMP1 (dentin matrix acidic phosphoprotein 1)
- GMDS (GDP-mannose 4,6-dehydratase)
- HSPG2 (heparan sulfate proteoglycan 2)
- IDUA (alpha-L-iduronidase)
- NT5E (5'-nucleotidase ecto)
- ENPP1 (ectonucleotide pyrophosphatase/phosphodiesterase 1)
- SDC2 (syndecan 2)
- SIX2 (SIX homeobox 2)
- OTOGL (otogelin like)
